Organism: Homo sapiens
Source: Human Phenotype Ontology gene annotations

Genes with this phenotype in their diseases (58):
- ABCB11 (ATP binding cassette subfamily B member 11): progressive familial intrahepatic cholestasis type 3 (OMIM:602347, 2/2)
- ABCB4 (ATP binding cassette subfamily B member 4): progressive familial intrahepatic cholestasis type 3 (OMIM:602347, 2/2); Low phospholipid-associated cholelithiasis (ORPHA:69663, frequent)
- ALG8 (ALG8 alpha-1,3-glucosyltransferase): Isolated polycystic liver disease (ORPHA:2924, occasional)
- ALMS1 (ALMS1 centrosome and basal body associated protein): Alström syndrome (ORPHA:64, frequent)
- ATP8B1 (ATPase phospholipid transporting 8B1): progressive familial intrahepatic cholestasis type 3 (OMIM:602347, 2/2)
- BCS1L (BCS1 ubiquinol-cytochrome c reductase complex chaperone): mitochondrial complex III deficiency nuclear type 1 (OMIM:124000, 1/2)
- COG6 (component of oligomeric golgi complex 6): COG6-congenital disorder of glycosylation (OMIM:614576, 3/9)
- DCDC2 (doublecortin domain containing 2): isolated neonatal sclerosing cholangitis (OMIM:617394, 7/7)
- DEF6 (DEF6 guanine nucleotide exchange factor): immunodeficiency 87 and autoimmunity (OMIM:619573, 1/3)
- DZIP1L (DAZ interacting zinc finger protein 1 like): Autosomal recessive polycystic kidney disease (ORPHA:731, frequent)
- FCSK (fucose kinase): congenital disorder of glycosylation with defective fucosylation 2 (OMIM:618324, 1/2)
- GIMAP5 (GTPase, IMAP family member 5): portal hypertension, noncirrhotic, 2 (OMIM:619463, 1/9)
- GPD1 (glycerol-3-phosphate dehydrogenase 1): transient infantile hypertriglyceridemia and hepatosteatosis (OMIM:614480, 10/10)
- IARS1 (isoleucyl-tRNA synthetase 1): growth retardation, intellectual developmental disorder, hypotonia, and hepatopathy (OMIM:617093, 1/1)
- IFT56 (intraflagellar transport 56): biliary, renal, neurologic, and skeletal syndrome (OMIM:619534, 6/6)
- IL12A (interleukin 12A): Primary biliary cholangitis (ORPHA:186, frequent)
- IL12RB1 (interleukin 12 receptor subunit beta 1): Primary biliary cholangitis (ORPHA:186, frequent)
- IL27RA (interleukin 27 receptor subunit alpha): Immunodeficiency 134 (Epstein-Barr virus-specific) (OMIM:621405, 1/1)
- INSR (insulin receptor): Donohue syndrome (OMIM:246200, 3/3)
- IRF5 (interferon regulatory factor 5): Primary biliary cholangitis (ORPHA:186, frequent)
- KIF12 (kinesin family member 12): cholestasis, progressive familial intrahepatic, 8 (OMIM:619662, 13/13)
- LIPA (lipase A, lysosomal acid type): lysosomal acid lipase deficiency (OMIM:278000, 1/4)
- LRP5 (LDL receptor related protein 5): Isolated polycystic liver disease (ORPHA:2924, occasional)
- LYN (LYN proto-oncogene, Src family tyrosine kinase): autoinflammatory disease, systemic, with vasculitis (OMIM:620376, 2/2)
- LYRM4 (LYR motif containing 4): combined oxidative phosphorylation deficiency 19 (OMIM:615595, 1/2)
- MARS1 (methionyl-tRNA synthetase 1): severe early-onset pulmonary alveolar proteinosis due to MARS deficiency (OMIM:615486, 20/29)
- MICOS13 (mitochondrial contact site and cristae organizing system subunit 13): combined oxidative phosphorylation deficiency 37 (OMIM:618329, 2/2)
- MMEL1 (membrane metalloendopeptidase like 1): Primary biliary cholangitis (ORPHA:186, frequent)
- MPV17 (mitochondrial inner membrane protein MPV17): mitochondrial DNA depletion syndrome 6 (hepatocerebral type) (OMIM:256810, 7/12)
- MRPL3 (mitochondrial ribosomal protein L3): combined oxidative phosphorylation defect type 9 (OMIM:614582, 3/5)
- NEK8 (NIMA related kinase 8): Renal-hepatic-pancreatic dysplasia (ORPHA:294415, frequent)
- NPHP3 (nephrocystin 3): Renal-hepatic-pancreatic dysplasia (ORPHA:294415, frequent)
- OAS2 (2'-5'-oligoadenylate synthetase 2): autoimmune interstitial lung, joint, and kidney disease (OMIM:621409, 1/1)
- PEX2 (peroxisomal biogenesis factor 2): peroxisome biogenesis disorder 5A (Zellweger) (OMIM:614866, 1/4)
- PKD2 (polycystin 2, transient receptor potential cation channel): polycystic kidney disease 2 (OMIM:613095, 1/1)
- PKHD1 (PKHD1 ciliary IPT domain containing fibrocystin/polyductin): Caroli disease (ORPHA:53035, frequent); Autosomal recessive polycystic kidney disease (ORPHA:731, frequent)
- POU2AF1 (POU class 2 homeobox associating factor 1): Primary biliary cholangitis (ORPHA:186, frequent)
- PRKCSH (PRKCSH beta subunit of glucosidase II): Isolated polycystic liver disease (ORPHA:2924, occasional)
- PSKH1 (protein serine kinase H1): cholestasis, progressive familial intrahepatic, 13 (OMIM:620962, 4/4)
- RC3H1 (ring finger and CCCH-type domains 1): hemophagocytic lymphohistiocytosis, familial, 6 (OMIM:618998, 1/1)
- SC5D (sterol-C5-desaturase): lathosterolosis (OMIM:607330, 1/1)
- SEC63 (SEC63 protein translocation regulator): Isolated polycystic liver disease (ORPHA:2924, occasional)
- SLC25A13 (solute carrier family 25 member 13): neonatal intrahepatic cholestasis due to citrin deficiency (OMIM:605814, 3/3); Neonatal intrahepatic cholestasis due to citrin deficiency (ORPHA:247598, very frequent); citrullinemia, type II, adult-onset (OMIM:603471, 15/19)
- SLC2A1 (solute carrier family 2 member 1): Stomatin-Deficient Cryohydrocytosis with Mental Retardation, Seizures, Cataracts, and Massive Hepatosplenomegaly (OMIM:608885, 1/1)
- SLC2A2 (solute carrier family 2 member 2): glycogen storage disease due to GLUT2 deficiency (OMIM:227810, 1/3)
- SLC37A4 (solute carrier family 37 member 4): congenital disorder of glycosylation, type IIw (OMIM:619525, 1/1)
- SLC51A (solute carrier family 51 member A): cholestasis, progressive familial intrahepatic, 6 (OMIM:619484, 1/1)
- SLC51B (SLC51 subunit beta): bile acid malabsorption, primary, 2 (OMIM:619481, 2/2)
- SPIB (Spi-B transcription factor): Primary biliary cholangitis (ORPHA:186, frequent)
- TNFSF15 (TNF superfamily member 15): Primary biliary cholangitis (ORPHA:186, frequent)
- TNPO3 (transportin 3): Primary biliary cholangitis (ORPHA:186, frequent)
- TREX1 (three prime repair exonuclease 1): Retinal vasculopathy with cerebral leukoencephalopathy and systemic manifestations (ORPHA:247691, frequent)
- TRMT10C (tRNA methyltransferase 10C, mitochondrial RNase P subunit): combined oxidative phosphorylation defect type 30 (OMIM:616974, 1/2)
- UBR1 (ubiquitin protein ligase E3 component n-recognin 1): Johanson-Blizzard syndrome (OMIM:243800, 1/1)
- VIPAS39 (VPS33B interacting protein, apical-basolateral polarity regulator, spe-39 homolog): Arthrogryposis-renal dysfunction-cholestasis syndrome (ORPHA:2697)
- VPS33B (VPS33B late endosome and lysosome associated): Arthrogryposis-renal dysfunction-cholestasis syndrome (ORPHA:2697)
- WDR83OS (WD repeat domain 83 opposite strand): neurodevelopmental disorder with variable familial hypercholanemia (OMIM:621016, 3/11)
- XK (X-linked Kx blood group antigen, Kell and VPS13A binding protein): XK-related neurodegenerative disease (OMIM:300842, 4/12)

Genes in whose patients this phenotype was looked for and not seen (3):
- VPS33B : arthrogryposis, renal dysfunction, and cholestasis 1 (OMIM:208085, 0/62)
- MYO5B (myosin VB): cholestasis, progressive familial intrahepatic, 10 (OMIM:619868, 0/5)
- AP1B1 (adaptor related protein complex 1 subunit beta 1): ichthyosiform erythroderma, corneal involvement, and hearing loss (OMIM:242150, 0/3)

Phenotype: Elevated gamma-glutamyltransferase level
Increased level of the enzyme gamma-glutamyltransferase (GGT). GGT is mainly present in kidney, liver, and pancreatic cells, but small amounts are present in other tissues.
Identifier: HP:0030948
Synonyms: Elevated serum GGT
Parent terms: is a Abnormal gamma-glutamyltransferase level
